Organism: Drosophila melanogaster
Source: Alliance of Genome Resources curated wild-type expression

Genes expressed here (6):
- tim (timeless): (pupal stage, in situ reporter) PMID:10842219; (pupal stage P7, in situ reporter) PMID:10842219; 5 more
- Pdfr (Pigment-dispersing factor receptor): (adult stage, in situ reporter) PMID:20394051
- per (period): (adult stage, in situ reporter) PMID:10842219
- NaCP60E (Na channel protein 60E): (adult stage, immunohistochemistry) PMID:12488978
- Pdf (Pigment-dispersing factor): (adult stage, immunohistochemistry) PMID:20011537
- ple (pale): (adult stage, in situ reporter) PMID:19597562

Structure: posterior optic commissure
A large midline-crossing commissure that emerges from the serpentine layer of the medulla and connects the medulla of each brain hemisphere, passing dorsal to the esophageal foramen (Helfrich-Forster and Homberg, 1993; Ito et al., 2014). It demarcates the boundaries of the posterior lateral protocerebrum (posterior-inferior region), superior posterior slope (posterior-inferior region) and inferior posterior slope (posterior-superior region) (Ito et al., 2014).
Identifier: FBbt:00007427
Synonyms: POC; posterior optic tract; POT
Parent terms: is a brain commissure; part of adult brain
